GOBP_IMPORT_ACROSS_PLASMA_MEMBRANE
Mus musculus, MSigDB 2026.2.Mm, GO biological process

import across plasma membrane

Exact source: GO:0098739

Members (312):
Slc46a1 Slc7a6 Slc16a2 Ins2 Rab4b Fyn Kcnj2 Slc9a6 Atp1b3 Nalf2 Slc5a2 Ppp3cb Slc7a11 Arl6ip1 Lep Slc5a1 Trpm1 Slc12a7 Gsk3a Slc6a1 Slc9a5 Cav1 Ace Stxbp3 Slc39a12
Trpv6 Ace2 Fgf21 Slc6a6 Kcnh2 Slc38a3 Slc34a1 Ank3 Slc2a5 Cacna1b Lmbrd1 Slc39a3 Ntsr1 Cers1 Tspo2 Dhrs7c Zdhhc7 Slc38a5 Sh2b2 Steap4 Slc39a8 Sort1 Aspscr1 Slc2a10 Tsc2
Ppp3r1 Atp1a1 Ppp3cc Slc1a4 Rtn2 Kcnj13 Akt2 Igf1 Psen1 Atp1b2 Slc15a4 Slc43a1 Kcnk5 Mfsd4b5 Kcnj8 Pcsk9 Appl1 Stk39 Slc7a7 Atp4b Slc9a7 Pou4f2 Itln1 Slc8a3 Pth
Fgf15 Lrrc8a Slc6a19 Atp1a3 Slc27a4 Drd1 Slc6a13 Slc2a9 Slc38a2 Lrp2 Trarg1 Slc30a5 Sorbs1 Ifng Cnga3 Ms4a1 Mfn2 Slc39a1 Rnasel Ppp3ca Nherf1 Slc2a3 Slc6a7 Arhgef11 Acsl6
Abcc9 Kcnd3 Agtr1a Slc38a1 Slc9a3 Slc11a2 Kcnq1 Pdzk1ip1 Acsl5 Erbb4 Rps6kb1 Slc1a5 Slc9a2 Appl2 Slc47a1 Slc25a27 Pid1 Slc22a4 Ostn Upk3b Grm6 Prkci Slc6a5 Cacna1e Cacna1d
Slc30a1 Lrrc8b Enpp1 Slc24a4 Nalf1 Slc15a2 Hcn2 Slc17a8 C1qtnf12 Mef2a Slc7a8 P2rx1 Scnn1b Kcnj15 Slc1a1 Slc39a14 Trpv1 Slc39a2 Tert Acacb Drd3 Itgb1 Slc2a1 Lcn2 Sirt6
Grk2 Iscu Rap1a Trpm2 Hk2 Sesn2 Kcnn4 Slc6a14 Slc1a3 Atp4a Kcnj3 Cacna1c Slc9a9 Slc7a2 Irs2 Slc38a4 Erfe Adrb2 Scnn1a C1qtnf2 Slc39a10 Arg2 Prnp Adipoq Dlg1
Crebl2 Slc28a1 Slc12a6 Erbb3 Slc22a2 Septin2 Repin1 Irs1 Kcnj6 Grm1 Esr1 Atp12a Slc9a1 Arl6ip5 Kcnj4 Slc39a6 Cln8 Nfe2l2 Slc3a2 Rhoq Slc15a1 Scn5a Asic5 Slc27a1 Aqp8
Trpv5 Ppp3r2 Nedd4l Slc12a2 Shoc2 Slc8a2 Scnn1g Opn3 Kcnj11 Prkcd Gpc3 Slc36a1 Slc2a4 Kcnk9 Hnf1a Agt Osbpl8 Cartpt Lrrc8c Trpv2 Adrb1 Steap2 Slc7a3 Slc5a4b Slc39a11
Ank2 Slc15a3 Slc5a4a Slc36a2 Pea15a Slc2a2 Kcne2 Slc1a2 Slc43a2 Kcnj12 Rgs4 Tnf Insr Rgs2 Cacna1f Wnk1 Trpm4 Myc Kcnj16 Oga Wnk2 Akt1 Grb10 Septin7 Slc7a1
Pawr Slc7a5 Atp1a4 Wnk3 Adipor2 Slc19a1 Slc6a9 Atp1a2 Slc2a7 Ahi1 Slc24a2 Slc5a6 Trpv3 P2rx5 Abcc1 Capn10 Kcnj14 Rasa1 Lrrc8e Ocln Kcnj1 Slc39a4 Thbs1 Kcnj5 Slc30a8
Slc6a20a Gfap Acsl1 Wnk4 Atp1b1 Cacna1a Rapgef3 Klf15 Sgcb Mapk14 Ins1 Slc31a1 Kcnj10 Ptpn11 Slc6a20b Akap5 Slc7a4 Steap3 Hcn4 Cd36 Trpv4 Per2 Slc1a6 Slc46a2 Cacna1s
Slc9a4 Slc9c1 Kcnj9 Slc8a1 Prkca Tsc1 Cd2ap Arg1 C2cd5 Slc39a5 Slc27a5 Cltrn
